# Z1.a hermaphrodite

Organism: Caenorhabditis elegans
Source: Alliance of Genome Resources curated wild-type expression

cell, anterior descendent of Z1, in hermaphrodite.

Genes expressed here (5):
- ceh-22 (Homeobox domain-containing protein;Homeobox protein ceh-22): (Nematoda Life Stage, in situ reporter) PMID:16461282
- cye-1 (G1/S-specific cyclin-E): (Nematoda Life Stage, in situ reporter) PMID:17476329
- daf-3 (Smad protein daf-3): (Nematoda Life Stage, in situ reporter) PMID:9334330
- lin-26 (Transcription factor lin-26): (Nematoda Life Stage, immunohistochemistry) PMID:9671593
- nhr-25 (Nuclear hormone receptor family member nhr-25): (Nematoda Life Stage, immunohistochemistry) PMID:16890160

Identifier: WBbt:0007022
Parent terms: is a post-embryonic cell
